Pseudohypoaldosteronism, Type IID
Homo sapiens, Rat Genome Database disease ontology annotations

Identifier: DOID:9001548
Synonyms: FAMILIAL HYPERKALEMIC HYPERTENSION; FHHT; KLHL3-related condition; KLHL3-RELATED DISORDERS; PHA2D; Pseudohypoaldosteronism type 2D
Parent terms: is a pseudohypoaldosteronism
Evidence codes: IAGP association of genotype and phenotype

Genes annotated directly (1):
- KLHL3 (kelch like family member 3): IAGP from ClinVar; IAGP from OMIM; IAGP from ClinVar PMID:17576681; 5 more
